Relations of Homo sapiens H4C12 in curated interaction databases, through Pathway Commons (part 2 of 3)

H4C12 interacts with HIRIP3 (BioGRID) [PMID 22863883, 30804502]; HJURP (IntAct/BioGRID) [PMID 19410544, 20080577, 21478274, 33961781]; HLA-A (BIND) [PMID 15688035]; HLTF (BioGRID) [PMID 27248496, 30804502]; HMBOX1 (BioGRID) [PMID 30804502]; HMG20A (BioGRID) [PMID 27248496, 30804502]; HMG20B (BioGRID) [PMID 30804502]; HMGA1 (IntAct/BioGRID) [PMID 30021884, 30804502, 35271311]; HMGA2 (BioGRID) [PMID 36835656]; HMGB1 (IntAct/BioGRID) [PMID 29721183, 30804502]; HMGB2 (BioGRID) [PMID 27248496]; HMGN1 (BIND/BioGRID) [PMID 15345777, 30804502]; HMGN2 (IntAct/BioGRID) [PMID 30021884, 30804502]; HMGN3 (BioGRID) [PMID 30804502]; HMGN4 (BioGRID) [PMID 30804502, 33961781]; HMGN5 (BioGRID) [PMID 30804502, 35271311]; HMGXB4 (BioGRID) [PMID 30804502]; HNRNPA0 (BioGRID) [PMID 27248496, 30804502]; HNRNPA1 (BioGRID) [PMID 30804502]; HNRNPA2B1 (BioGRID) [PMID 27248496, 30804502]; HNRNPA3 (IntAct/BioGRID) [PMID 24502978, 27248496, 30804502]; HNRNPAB (BioGRID) [PMID 27248496, 30804502]; HNRNPC (BioGRID) [PMID 27248496, 30804502]; HNRNPCL2 (IntAct) [PMID 24502978]; HNRNPD (BioGRID) [PMID 26318153, 27248496, 30804502].
H4C12 interacts with HNRNPDL (BioGRID) [PMID 30804502]; HNRNPF (BioGRID) [PMID 30804502]; HNRNPH1 (IntAct/BioGRID) [PMID 24502978, 30804502]; HNRNPH2 (BioGRID) [PMID 30804502]; HNRNPH3 (BioGRID) [PMID 30804502]; HNRNPK (BioGRID) [PMID 30804502]; HNRNPL (BioGRID) [PMID 30804502]; HNRNPM (BioGRID) [PMID 30804502]; HNRNPR (BioGRID) [PMID 30804502, 35831314]; HNRNPU (IntAct/BioGRID) [PMID 24502978, 30804502]; HNRNPUL1 (BioGRID) [PMID 27248496, 30804502]; HNRNPUL2-BSCL2 (BioGRID) [PMID 30804502]; HOMEZ (BioGRID) [PMID 30804502]; HOXA10 (BioGRID) [PMID 30804502]; HOXA11 (BioGRID) [PMID 30804502]; HOXA3 (BioGRID) [PMID 30804502]; HOXC10 (BIND/BioGRID) [PMID 15616580, 30804502]; HOXC11 (BioGRID) [PMID 30804502]; HOXC8 (BIND) [PMID 15616580]; HOXC9 (BioGRID) [PMID 30804502]; HOXD9 (BioGRID) [PMID 30804502]; HP1BP3 (BioGRID) [PMID 30804502]; HPF1 (BioGRID) [PMID 27067600]; HSF1 (BioGRID) [PMID 36339263]; HSP90B1 (BioGRID) [PMID 27248496].
H4C12 interacts with HSPA1A (BioGRID) [PMID 27248496, 30804502]; HSPA1B (BioGRID) [PMID 27248496, 30804502]; HSPA4L (BioGRID) [PMID 27248496]; HSPA5 (BioGRID) [PMID 30804502, 35831314, 36042349]; HSPA6 (BioGRID) [PMID 30804502]; HSPA7 (IntAct/BioGRID) [PMID 27248496, 30021884, 30804502]; HSPA8 (BioGRID) [PMID 27248496, 30804502, 32687490]; HSPA9 (BioGRID) [PMID 30804502]; HSPB1 (BioGRID) [PMID 30804502]; HSPD1 (BioGRID) [PMID 30804502]; HSPH1 (BioGRID) [PMID 22863883, 27248496]; HTATSF1 (BioGRID) [PMID 30804502]; HTT (IntAct) [PMID 32814053]; HULC (BioGRID) [PMID 32572027]; IARS1 (BioGRID) [PMID 27248496]; IFI16 (BioGRID) [PMID 30804502]; IFI6 (BIND) [PMID 15502823]; IFNAR1 (BIND) [PMID 15345777]; IFNGR2 (BIND) [PMID 15345777]; IGFBP3 (BioGRID) [PMID 30725116]; IGFBP6 (BIND) [PMID 15616580]; IGSF3 (IntAct/BioGRID) [PMID 30021884]; IK (BioGRID) [PMID 30804502]; IKBIP (BioGRID) [PMID 30804502]; IL10RB (BIND) [PMID 15345777].
H4C12 interacts with IL12B (IntAct) [PMID 21310195]; IL2 (IntAct) [PMID 23543754]; ILF2 (BioGRID) [PMID 30804502]; ILF3 (BioGRID) [PMID 30804502]; ILVBL (BioGRID) [PMID 30804502]; IMPDH2 (BioGRID) [PMID 34079125]; ING1 (BioGRID) [PMID 30804502]; ING2 (BioGRID) [PMID 30804502]; ING3 (BioGRID) [PMID 30804502]; ING4 (BioGRID) [PMID 30804502]; ING5 (BioGRID) [PMID 30804502]; INIP (BioGRID) [PMID 30804502]; INO80 (IntAct/BioGRID) [PMID 19014934, 27248496, 29643506, 30804502]; INO80B (IntAct) [PMID 29643506]; INO80B-WBP1 (BioGRID) [PMID 30804502]; INO80C (BioGRID) [PMID 30804502]; INO80D (BioGRID) [PMID 30804502]; INO80E (BioGRID) [PMID 30804502]; INTS1 (BioGRID) [PMID 27248496, 30804502]; INTS10 (BioGRID) [PMID 30804502]; INTS11 (BioGRID) [PMID 30804502]; INTS12 (BioGRID) [PMID 30804502]; INTS13 (BioGRID) [PMID 30804502]; INTS14 (BioGRID) [PMID 27248496, 30804502]; INTS2 (BioGRID) [PMID 30804502].
H4C12 interacts with INTS3 (BioGRID) [PMID 30804502]; INTS4 (BioGRID) [PMID 30804502]; INTS5 (BioGRID) [PMID 30804502]; INTS6 (BioGRID) [PMID 30804502]; INTS7 (BioGRID) [PMID 30804502]; INTS9 (BioGRID) [PMID 30804502]; IPO4 (IntAct/BioGRID) [PMID 28514442, 33961781, 35831314]; IPO5 (BioGRID) [PMID 27248496]; IPO8 (BIND) [PMID 15616580]; IPO9 (IntAct) [PMID 24463511]; IQANK1 (IntAct) [PMID 24502978]; ISG20L2 (BioGRID) [PMID 30804502]; ISY1 (BioGRID) [PMID 30804502]; ITFG1 (BioGRID) [PMID 25437307]; ITGA4 (BioGRID) [PMID 22623428]; ITPR3 (BIND/BioGRID) [PMID 15688035, 30804502]; ITSN1 (BIND) [PMID 15345777]; IVL (IntAct) [PMID 26763441]; IWS1 (BioGRID) [PMID 30804502]; JADE1 (BioGRID) [PMID 29382722]; JADE3 (BioGRID) [PMID 30804502]; JAZF1 (BioGRID) [PMID 30804502]; JDP2 (BioGRID) [PMID 30804502]; JMJD1C (BioGRID) [PMID 30804502]; JMJD4 (IntAct) [PMID 24360279].
H4C12 interacts with JMJD6 (BioGRID) [PMID 22863883, 29373688]; JPH2 (IntAct/BioGRID) [PMID 30021884]; JRKL (BioGRID) [PMID 30804502]; JUN (IntAct/BioGRID) [PMID 25609649, 30804502]; JUNB (BioGRID) [PMID 30804502]; JUND (BioGRID) [PMID 30804502]; KANSL1 (BioGRID) [PMID 30804502]; KANSL2 (BioGRID) [PMID 30804502]; KANSL3 (BioGRID) [PMID 30804502]; KARS1 (BioGRID) [PMID 30804502]; KAT14 (BioGRID) [PMID 19103755, 30804502, 30890647]; KAT2A (BioGRID) [PMID 8684459, 14752096, 16096645, 16287840, 18206973, 30804502]; KAT2B (BIND/BioGRID) [PMID 8684459, 10777601, 10891493, 10958685, 11163245, 11818576 and 11 more]; KAT5 (IntAct/BioGRID) [PMID 10966108, 15005629, 16287840, 16844118, 19783983, 20351180 and 8 more]; KAT6A (BioGRID) [PMID 11742995, 17925393, 23431171, 26625199, 30804502, 36180891]; KAT7 (BioGRID) [PMID 15963510, 19393168, 20129055, 26625199, 27248496, 29382722 and 1 more]; KAT8 (BioGRID) [PMID 16227571, 19766566, 23415232, 30804502]; KCNAB1 (BIND) [PMID 15688037]; KCNJ15 (BIND) [PMID 15345777]; KDM1A (BioGRID) [PMID 30804502, 34079125]; KDM1B (BioGRID) [PMID 30804502]; KDM2A (IntAct/BioGRID) [PMID 24981860, 30804502]; KDM2B (BioGRID) [PMID 30804502]; KDM4A (IntAct/BioGRID) [PMID 16415788, 17190600, 22373579]; KDM4B (IntAct) [PMID 22373579].
H4C12 interacts with KDM5A (BioGRID) [PMID 30804502]; KDM6A (BioGRID) [PMID 30804502]; KHDRBS1 (BioGRID) [PMID 30804502]; KIF11 (BioGRID) [PMID 27248496]; KIF14 (BioGRID) [PMID 31586073]; KIF18B (BioGRID) [PMID 27248496, 30804502]; KIF20A (BioGRID) [PMID 30804502, 31586073]; KIF22 (BioGRID) [PMID 30804502]; KIF23 (BioGRID) [PMID 30804502, 31586073]; KIF2C (BioGRID) [PMID 30804502]; KIF3A (IntAct) [PMID 30021884]; KIF4A (BioGRID) [PMID 27248496, 30804502]; KLF13 (BioGRID) [PMID 30804502]; KLF16 (BioGRID) [PMID 30804502]; KLF4 (BioGRID) [PMID 30804502]; KLF5 (BioGRID) [PMID 30804502]; KLHL20 (BioGRID) [PMID 33961781]; KMT2A (BioGRID) [PMID 16878130, 20452361, 27248496, 30804502]; KMT2B (BioGRID) [PMID 30804502]; KMT2C (BioGRID) [PMID 30604749, 30804502, 31127101]; KMT2D (BioGRID) [PMID 30604749, 30804502, 31127101]; KMT5A (IntAct/BioGRID) [PMID 12121615, 15933069, 15933070, 15964846, 18418072, 18512960 and 3 more]; KMT5B (BioGRID) [PMID 15145825]; KMT5C (BioGRID) [PMID 15145825]; KNOP1 (BioGRID) [PMID 30804502].
H4C12 interacts with KPNA2 (BioGRID) [PMID 30804502]; KPNA4 (IntAct) [PMID 22810585]; KPNA5 (IntAct) [PMID 22810585]; KPNB1 (BioGRID) [PMID 30804502]; KRR1 (BioGRID) [PMID 33961781]; KRT17 (BioGRID) [PMID 29859926]; KRT18 (BioGRID) [PMID 27248496, 30804502]; KRT19 (BioGRID) [PMID 27248496]; KRT6B (BIND) [PMID 15616580]; KRT8 (BIND/BioGRID) [PMID 15616580, 27248496]; KRTAP6-3 (BIND) [PMID 15345777]; KTN1 (BioGRID) [PMID 30804502]; L3MBTL1 (IntAct/BioGRID) [PMID 16415788, 17540172, 18026117]; L3MBTL2 (BioGRID) [PMID 20385135, 21596310, 24369422, 30804502]; L3MBTL3 (BioGRID) [PMID 30804502]; LAMA4 (BIND) [PMID 15688035]; LARP1B (IntAct/BioGRID) [PMID 30021884]; LARP7 (BioGRID) [PMID 26725010, 29845934]; LARS1 (BioGRID) [PMID 27248496]; LAS1L (BioGRID) [PMID 30804502]; LATS1 (BioGRID) [PMID 35941108]; LBR (BioGRID) [PMID 22052904, 30804502]; LCA5L (BIND) [PMID 15345777]; LCOR (BioGRID) [PMID 30804502]; LDLR (BioGRID) [PMID 30804502].
H4C12 interacts with LEMD2 (BioGRID) [PMID 30804502]; LEMD3 (BioGRID) [PMID 30804502]; LEO1 (BioGRID) [PMID 30804502]; LGALS9 (BioGRID) [PMID 31995728]; LIG3 (BioGRID) [PMID 27248496, 30804502]; LIN37 (IntAct/BioGRID) [PMID 17531812, 30804502]; LIN52 (BioGRID) [PMID 30804502]; LIN54 (IntAct/BioGRID) [PMID 17531812, 30804502]; LIN9 (BioGRID) [PMID 30804502]; LINC00479 (BIND) [PMID 15345777]; LLPH (BioGRID) [PMID 30804502]; LMNA (BioGRID) [PMID 25948554, 27248496, 30419336, 30804502]; LMNB1 (BioGRID) [PMID 30804502, 35271311]; LMNB2 (BioGRID) [PMID 30804502]; LMO3 (IntAct) [PMID 32814053]; LMO7 (BioGRID) [PMID 30804502]; LOXL2 (BioGRID) [PMID 31409639]; LRBA (BIND) [PMID 15616580]; LRIF1 (BioGRID) [PMID 30804502]; LRPPRC (IntAct/BioGRID) [PMID 24502978, 27248496]; LRRC59 (BioGRID) [PMID 30804502]; LRRK2 (IntAct) [PMID 31046837]; LRWD1 (BioGRID) [PMID 20850016, 27248496, 30804502]; LSM2 (BioGRID) [PMID 30804502]; LSM3 (BioGRID) [PMID 30804502].
H4C12 interacts with LSM4 (BioGRID) [PMID 30804502]; LSM5 (BioGRID) [PMID 30804502]; LSM6 (BioGRID) [PMID 30804502]; LSM7 (BioGRID) [PMID 30804502]; LTF (BIND) [PMID 15688037]; LUC7L (BioGRID) [PMID 30804502]; LUC7L2 (BioGRID) [PMID 30804502]; LUC7L3 (BioGRID) [PMID 30804502]; LUZP4 (BioGRID) [PMID 25662211]; LYAR (BioGRID) [PMID 30804502]; MACO1 (BioGRID) [PMID 30804502]; MACROH2A1 (BIND/IntAct/BioGRID) [PMID 16107708, 24502978, 25417162, 27248496, 33961781]; MACROH2A2 (BioGRID) [PMID 33961781]; MAFF (BioGRID) [PMID 30804502]; MAFG (BioGRID) [PMID 30804502]; MAFK (BioGRID) [PMID 30804502]; MAGOH (IntAct/BioGRID) [PMID 23084401]; MAGOHB (BioGRID) [PMID 30804502]; MAGT1 (BioGRID) [PMID 30804502]; MALAT1 (BioGRID) [PMID 28973437]; MANF (BIND) [PMID 15688037]; MAP1B (BioGRID) [PMID 27248496]; MAP3K1 (IntAct) [PMID 14743216]; MAP3K3 (IntAct) [PMID 14743216]; MAP3K7 (BIND/IntAct) [PMID 14743216, 15688035].
H4C12 interacts with MAP4K4 (BioGRID) [PMID 35271311]; MAP7 (BioGRID) [PMID 30804502]; MAP7D1 (BioGRID) [PMID 30804502]; MAP7D3 (BioGRID) [PMID 30804502]; MAPK1 (BioGRID) [PMID 19847302]; MAPK3 (BioGRID) [PMID 19847302]; MAPKAPK3 (BIND) [PMID 15688037]; MAPT (IntAct) [PMID 35063084]; MARS1 (BIND) [PMID 15616580]; MATR3 (BioGRID) [PMID 30804502]; MAU2 (BioGRID) [PMID 30804502]; MAX (BioGRID) [PMID 30804502]; MAZ (BioGRID) [PMID 30804502]; MBD1 (BioGRID) [PMID 30804502]; MBD2 (BioGRID) [PMID 30804502]; MBD3 (BioGRID) [PMID 30804502]; MBD4 (BioGRID) [PMID 30804502]; MBD5 (BioGRID) [PMID 36180891]; MBD6 (BioGRID) [PMID 36180891]; MBIP (BioGRID) [PMID 30804502]; MBTD1 (IntAct/BioGRID) [PMID 27153538, 30804502]; MCCC1 (BioGRID) [PMID 30804502]; MCCC2 (BioGRID) [PMID 30804502]; MCM10 (BioGRID) [PMID 35271311]; MCM2 (IntAct/DIP/BioGRID) [PMID 19862764, 25963833, 26167883, 27248496, 28514442, 33961781].
H4C12 interacts with MCM3 (IntAct/BioGRID) [PMID 19862764]; MCM4 (IntAct/BioGRID) [PMID 19862764, 27248496, 28514442, 33961781]; MCM5 (IntAct/BioGRID) [PMID 19862764, 25963833]; MCM6 (IntAct/BioGRID) [PMID 19862764, 27248496, 28514442, 33961781]; MCM7 (IntAct/BioGRID) [PMID 19862764, 27248496, 28514442, 33961781]; MCPH1 (BioGRID) [PMID 30804502]; MCRS1 (BioGRID) [PMID 30804502]; MDC1 (BioGRID) [PMID 27248496, 30804502]; MDFI (BIND) [PMID 15688035]; MDM2 (BIND) [PMID 15546622, 15616580]; MDN1 (BioGRID) [PMID 27248496, 30804502]; ME1 (BIND) [PMID 15688035]; MEAF6 (BioGRID) [PMID 30804502]; MECOM (BioGRID) [PMID 23858473, 30804502]; MECP2 (BioGRID) [PMID 21278419, 30804502]; MED1 (BioGRID) [PMID 27248496, 30804502]; MED10 (BioGRID) [PMID 30804502]; MED13 (BIND) [PMID 15616580]; MED17 (BioGRID) [PMID 30804502]; MED29 (BioGRID) [PMID 30804502]; MED4 (BioGRID) [PMID 30804502]; MED6 (BioGRID) [PMID 30804502]; MED9 (BioGRID) [PMID 30804502]; MEN1 (BioGRID) [PMID 14992727, 30804502]; MEPCE (BioGRID) [PMID 29845934].
H4C12 interacts with METAP2 (BIND) [PMID 15616580]; METTL1 (DIP) [PMID 26751069]; METTL14 (IntAct/BioGRID) [PMID 29507755]; METTL3 (IntAct/BioGRID) [PMID 29507755]; MFAP1 (BioGRID) [PMID 30804502]; MGA (BioGRID) [PMID 30804502]; MGMT (BIND/BioGRID) [PMID 15765097, 16226712]; MICALL2 (BioGRID) [PMID 36307841]; MIDEAS (BioGRID) [PMID 30804502]; MIER1 (BioGRID) [PMID 30804502]; MIF (BioGRID) [PMID 27248496]; MIS18A (BIND) [PMID 15345777]; MISP (BioGRID) [PMID 30804502]; MITF (BioGRID) [PMID 30804502]; MKI67 (BioGRID) [PMID 30804502]; MKRN2 (BIND) [PMID 15688037]; MLH1 (BIND) [PMID 15688037]; MLLT1 (BioGRID) [PMID 25921070, 30804502]; MLX (BioGRID) [PMID 30804502]; MLXIP (BioGRID) [PMID 30804502]; MLXIPL (BioGRID) [PMID 30804502]; MME (BIND) [PMID 15688037]; MMS22L (IntAct/BioGRID) [PMID 28514442, 33961781]; MNT (BioGRID) [PMID 30804502]; MOGS (BioGRID) [PMID 30804502].
H4C12 interacts with MORF4L1 (BioGRID) [PMID 30804502]; MORF4L2 (BioGRID) [PMID 30804502]; MPG (BioGRID) [PMID 30804502]; MPHOSPH8 (BioGRID) [PMID 30804502, 35831314]; MRE11 (BioGRID) [PMID 27248496, 30804502, 32966758]; MRGBP (BioGRID) [PMID 30804502]; MRPS14 (BioGRID) [PMID 33961781]; MSANTD3 (BioGRID) [PMID 30804502]; MSH2 (BioGRID) [PMID 30804502]; MSH3 (BioGRID) [PMID 27248496, 30804502]; MSL1 (BioGRID) [PMID 30804502]; MSL2 (BioGRID) [PMID 21726816, 30804502]; MSL3 (BioGRID) [PMID 16227571, 20943666, 30804502]; MTA1 (IntAct/BioGRID) [PMID 26028330, 30804502]; MTA2 (IntAct/BioGRID) [PMID 21983900, 27248496, 30804502]; MTDH (BioGRID) [PMID 30804502]; MTF1 (BioGRID) [PMID 28416769]; MTF2 (BioGRID) [PMID 30804502]; MTNAP1 (BioGRID) [PMID 30804502]; MTO1 (BIND) [PMID 15688035]; MTREX (BioGRID) [PMID 30804502]; MTUS1 (BIND) [PMID 15765097]; MUS81 (BioGRID) [PMID 30804502]; MVP (BioGRID) [PMID 33961781]; MXD4 (BioGRID) [PMID 30804502].
H4C12 interacts with MXI1 (BioGRID) [PMID 30804502]; MYB (BioGRID) [PMID 29954426]; MYBBP1A (BioGRID) [PMID 27248496, 30804502]; MYBL2 (BioGRID) [PMID 30804502]; MYC (BIND/IntAct/BioGRID) [PMID 15765097, 23079660, 29467282, 30804502, 35013218, 36424410]; MYCN (BioGRID) [PMID 35013218]; MYH10 (BioGRID) [PMID 27248496]; MYH8 (IntAct/BioGRID) [PMID 28514442]; MYH9 (BioGRID) [PMID 30804502]; MYL6 (BioGRID) [PMID 30804502]; MYLK (BIND) [PMID 15765097]; MYLK2 (IntAct/BioGRID) [PMID 31980649]; MYO1E (BioGRID) [PMID 35271311]; MYPOP (BioGRID) [PMID 30804502]; NAA40 (IntAct/DIP/BioGRID) [PMID 25619998, 30804502, 33916271]; NAB2 (BIND) [PMID 15616580]; NAIF1 (BioGRID) [PMID 30804502]; NAP1L1 (IntAct/BioGRID) [PMID 24463511, 24502978, 27248496, 30902546]; NAP1L4 (BioGRID) [PMID 9325046, 27248496]; NAPSA (BioGRID) [PMID 30804502]; NASP (IntAct/BioGRID) [PMID 19862764, 20167597, 28514442, 29104064, 33961781, 34786730 and 1 more]; NAT10 (BioGRID) [PMID 30804502]; NBN (BioGRID) [PMID 30804502]; NCAM2 (BIND) [PMID 15345777]; NCAPD3 (BioGRID) [PMID 30804502].
H4C12 interacts with NCAPH (BioGRID) [PMID 27248496]; NCAPH2 (BioGRID) [PMID 30804502]; NCBP2 (IntAct/BioGRID) [PMID 30804502, 32960270]; NCBP2AS2 (BioGRID) [PMID 30804502]; NCBP3 (IntAct/BioGRID) [PMID 32960270, 34079125]; NCK1 (BioGRID) [PMID 35271311]; NCL (BioGRID) [PMID 30804502, 35831314]; NCLN (BioGRID) [PMID 30804502]; NCOA2 (BioGRID) [PMID 14747462]; NCOA3 (BioGRID) [PMID 11163245, 14747462]; NCOA4 (BIND) [PMID 15870692]; NCOA5 (BioGRID) [PMID 30804502]; NCOA6 (BioGRID) [PMID 30804502]; NCOR1 (BioGRID) [PMID 15832170, 30804502]; NCOR2 (BIND/BioGRID) [PMID 12840002, 15616580, 15832170, 30804502]; NDC1 (BioGRID) [PMID 30804502]; NDN (BioGRID) [PMID 32529326]; NDUFA5 (BioGRID) [PMID 30804502]; NDUFB10 (BioGRID) [PMID 30804502]; NDUFS6 (BioGRID) [PMID 30804502]; NDUFS8 (BioGRID) [PMID 30804502]; NEB (IntAct/BioGRID) [PMID 30021884]; NECAP1 (BioGRID) [PMID 35271311]; NEK1 (BIND) [PMID 15616580]; NEK2 (BioGRID) [PMID 29863498].
H4C12 interacts with NEMP1 (BioGRID) [PMID 30804502]; NFE2L2 (BioGRID) [PMID 30804502]; NFIA (BioGRID) [PMID 30804502]; NFIB (BioGRID) [PMID 30804502]; NFIC (BioGRID) [PMID 30804502]; NFIL3 (BioGRID) [PMID 30804502]; NFIX (BioGRID) [PMID 30804502]; NFKB1 (IntAct) [PMID 25609649]; NFKBIL1 (BioGRID) [PMID 30804502]; NFRKB (BioGRID) [PMID 30804502]; NFX1 (BioGRID) [PMID 17267499]; NFXL1 (BioGRID) [PMID 30804502]; NGDN (BioGRID) [PMID 30804502]; NHP2 (BioGRID) [PMID 30804502]; NIFK (BioGRID) [PMID 30804502]; NINL (BioGRID) [PMID 28718761]; NIP7 (BioGRID) [PMID 30804502]; NIPBL (BioGRID) [PMID 30804502]; NKRF (BioGRID) [PMID 30804502]; NKTR (BioGRID) [PMID 30804502]; NKX2-1 (BioGRID) [PMID 28192407]; NLGN1 (IntAct) [PMID 24502978]; NME2 (BioGRID) [PMID 27248496]; NOC2L (BioGRID) [PMID 16322561, 30804502]; NOL10 (BioGRID) [PMID 30804502].
H4C12 interacts with NOL11 (BioGRID) [PMID 30804502]; NOL7 (BioGRID) [PMID 30804502]; NOL8 (BioGRID) [PMID 30804502]; NOL9 (BioGRID) [PMID 30804502]; NOLC1 (IntAct/BioGRID) [PMID 24502978, 30804502]; NOM1 (BioGRID) [PMID 30804502]; NONO (BioGRID) [PMID 30804502]; NOP10 (BioGRID) [PMID 30804502]; NOP16 (BioGRID) [PMID 30804502]; NOP2 (BioGRID) [PMID 30804502]; NOP56 (BioGRID) [PMID 27248496, 30804502]; NOP58 (BioGRID) [PMID 27248496, 30804502]; NOP9 (BioGRID) [PMID 30804502]; NPAT (IntAct/BioGRID) [PMID 28514442, 33961781]; NPM1 (IntAct/BioGRID) [PMID 16107701, 19862764, 20080577, 24502978, 29104064, 30804502 and 2 more]; NPM3 (BioGRID) [PMID 30804502]; NR2C2 (BioGRID) [PMID 30463901, 30804502]; NR2F1 (BioGRID) [PMID 30804502]; NR3C1 (BioGRID) [PMID 35124280]; NR4A1 (BioGRID) [PMID 30804502]; NRIP1 (BIND) [PMID 15345777]; NSD1 (BioGRID) [PMID 21806967, 24412544, 25494638, 30804502]; NSD2 (BioGRID) [PMID 25494638, 30804502, 31248990]; NSD3 (BioGRID) [PMID 25494638, 30804502]; NSUN5P2 (IntAct) [PMID 24502978].
H4C12 interacts with NTHL1 (BioGRID) [PMID 30804502]; NTRK1 (BIND/BioGRID) [PMID 15870692, 25921289]; NTS (BIND) [PMID 15616580]; NUCKS1 (BioGRID) [PMID 35271311]; NUDCD2 (BioGRID) [PMID 32665550]; NUDT21 (BioGRID) [PMID 30804502]; NUMA1 (BioGRID) [PMID 27248496, 30804502, 35271311]; NUP107 (BioGRID) [PMID 30804502]; NUP133 (BioGRID) [PMID 30804502]; NUP153 (BioGRID) [PMID 27248496, 30804502]; NUP188 (BioGRID) [PMID 30804502]; NUP205 (IntAct) [PMID 24502978]; NUP214 (BioGRID) [PMID 30804502]; NUP43 (BioGRID) [PMID 30804502, 37689310]; NUP50 (BioGRID) [PMID 30804502]; NUP62 (BioGRID) [PMID 30804502]; NUP88 (BioGRID) [PMID 30804502]; NUP93 (BioGRID) [PMID 30804502]; NUP98 (BioGRID) [PMID 30804502]; NUPR1 (BioGRID) [PMID 32780723]; NUSAP1 (BioGRID) [PMID 30804502]; NXF1 (BioGRID) [PMID 30804502]; OBSL1 (BioGRID) [PMID 24711643]; OGT (BioGRID) [PMID 30804502]; ONECUT2 (BioGRID) [PMID 30804502].
H4C12 interacts with ORC1 (IntAct/BioGRID) [PMID 22398447, 30804502, 31160578, 34581668]; ORC2 (BioGRID) [PMID 20850016, 30804502]; ORC3 (BioGRID) [PMID 20850016, 27248496, 30804502]; ORC4 (BioGRID) [PMID 20850016]; ORC5 (BioGRID) [PMID 20850016, 30804502]; OSBP (BioGRID) [PMID 22863883]; OSBPL3 (BioGRID) [PMID 30804502]; OSTM1 (BIND) [PMID 15688035]; OTX1 (BioGRID) [PMID 30804502]; OVOL2 (BioGRID) [PMID 35896951]; PABPC1 (BioGRID) [PMID 35831314]; PABPC4 (BioGRID) [PMID 27248496]; PABPN1 (BioGRID) [PMID 30804502]; PADI4 (BIND) [PMID 15345777]; PAF1 (BioGRID) [PMID 30804502]; PAGE5 (BioGRID) [PMID 33961781]; PAGR1 (BioGRID) [PMID 30804502]; PAK1 (BIND/BioGRID) [PMID 15864311]; PAK2 (BioGRID) [PMID 21724829]; PALB2 (BioGRID) [PMID 30804502, 32041954]; PAM16 (BioGRID) [PMID 30804502]; PAN2 (BioGRID) [PMID 23398456]; PARP1 (IntAct/BioGRID) [PMID 19470756, 20525793, 24463511, 27248496, 30804502, 33961781 and 2 more]; PARP10 (BIND/BioGRID) [PMID 15674325]; PARP2 (BioGRID) [PMID 27248496, 30804502, 33961781].
H4C12 interacts with PATZ1 (BioGRID) [PMID 30804502]; PAX6 (BioGRID) [PMID 30804502]; PAXBP1 (BIND/BioGRID) [PMID 15345777, 30804502]; PAXIP1 (BioGRID) [PMID 30804502]; PBK (BIND) [PMID 15765097]; PBRM1 (BioGRID) [PMID 20368734, 27248496, 30804502]; PC (BioGRID) [PMID 30804502]; PCBP1 (BioGRID) [PMID 30804502]; PCBP2 (BioGRID) [PMID 30804502]; PCCA (BioGRID) [PMID 30804502]; PCGF1 (BioGRID) [PMID 30804502]; PCGF6 (BioGRID) [PMID 30804502]; PCNA (DIP/BioGRID) [PMID 26751069, 27248496]; PDCD11 (BioGRID) [PMID 30804502]; PDE10A (BIND) [PMID 15688035]; PDGFC (BIND) [PMID 15616580]; PDS5A (BioGRID) [PMID 27248496, 30804502]; PDS5B (BioGRID) [PMID 27248496]; PELP1 (BioGRID) [PMID 15456770, 30804502]; PENK (BIND) [PMID 15765097]; PES1 (BioGRID) [PMID 27248496]; PEX11B (BioGRID) [PMID 30804502]; PFDN5 (BIND) [PMID 15616580]; PGAM5 (BioGRID) [PMID 30804502]; PGR (BIND) [PMID 15019994].
H4C12 interacts with PHB1 (BioGRID) [PMID 27025967, 30804502]; PHC2 (BioGRID) [PMID 30804502]; PHC3 (BioGRID) [PMID 30804502]; PHF1 (BioGRID) [PMID 29846670]; PHF12 (BioGRID) [PMID 30804502]; PHF14 (BioGRID) [PMID 27248496, 30804502]; PHF2 (BioGRID) [PMID 30804502]; PHF20 (IntAct/BioGRID) [PMID 16415788, 22449972, 30804502]; PHF20L1 (IntAct) [PMID 16415788]; PHF21A (BioGRID) [PMID 30804502]; PHF3 (BioGRID) [PMID 30804502]; PHF5A (BioGRID) [PMID 30804502]; PHF6 (BioGRID) [PMID 27248496]; PHF8 (BioGRID) [PMID 20622853, 30804502]; PHGDH (BioGRID) [PMID 36147463]; PHIP (BioGRID) [PMID 29089422]; PHRF1 (BioGRID) [PMID 30804502]; PIGR (BioGRID) [PMID 34638806]; PIH1D1 (BioGRID) [PMID 28515276]; PINK1 (BioGRID) [PMID 31300519]; PITX1 (BioGRID) [PMID 30804502]; PKD2 (BIND) [PMID 15616580]; PKP3 (BioGRID) [PMID 30804502]; PLEKHA4 (BioGRID) [PMID 31091453]; PLRG1 (BioGRID) [PMID 27248496, 30804502].
H4C12 interacts with PML (BioGRID) [PMID 17239008]; PNISR (BioGRID) [PMID 30804502]; PNKP (BioGRID) [PMID 27248496, 30804502]; PNN (BioGRID) [PMID 30804502]; POGZ (BioGRID) [PMID 27248496, 30804502]; POLA1 (BioGRID) [PMID 30104407]; POLB (BioGRID) [PMID 30804502]; POLDIP3 (BioGRID) [PMID 27248496, 30804502]; POLE3 (BioGRID) [PMID 30804502]; POLR1A (BioGRID) [PMID 27248496]; POLR1C (BioGRID) [PMID 30804502]; POLR1E (BioGRID) [PMID 30804502]; POLR1G (BioGRID) [PMID 30804502]; POLR2A (BioGRID) [PMID 30804502, 35831314]; POLR2B (BioGRID) [PMID 30804502]; POLR2C (BioGRID) [PMID 30804502]; POLR2D (BioGRID) [PMID 30804502, 35271311]; POLR2E (BioGRID) [PMID 30804502]; POLR2F (BioGRID) [PMID 30804502]; POLR2H (BioGRID) [PMID 30804502]; POLR2I (BioGRID) [PMID 30804502]; POLR2K (BioGRID) [PMID 30804502]; POLR2L (BioGRID) [PMID 30804502]; POLR3E (BioGRID) [PMID 30804502]; POM121C (BioGRID) [PMID 30804502].
H4C12 interacts with POP1 (BioGRID) [PMID 27248496, 30804502]; POPDC2 (BIND) [PMID 15688037]; POT1 (BioGRID) [PMID 30804502]; PPAN (BioGRID) [PMID 27248496]; PPHLN1 (BioGRID) [PMID 30804502]; PPIG (BioGRID) [PMID 30804502]; PPIH (BioGRID) [PMID 30804502]; PPIL4 (IntAct) [PMID 30021884]; PPM1G (BioGRID) [PMID 22863883]; PPM1H (IntAct) [PMID 31663853]; PPP1CA (BioGRID) [PMID 30804502]; PPP1CB (BioGRID) [PMID 27248496, 30804502]; PPP1CC (BioGRID) [PMID 30344098, 30804502]; PPP1R10 (BioGRID) [PMID 30804502]; PPP2R1A (BioGRID) [PMID 27248496, 30804502]; PPTC7 (BioGRID) [PMID 33961781]; PQBP1 (BioGRID) [PMID 30804502]; PRAME (IntAct/BioGRID) [PMID 23460923]; PRC1 (BioGRID) [PMID 30804502, 31586073]; PRDM11 (BioGRID) [PMID 30804502]; PRDM13 (IntAct/BioGRID) [PMID 24981860]; PRDM2 (BIND/BioGRID) [PMID 15765097, 30804502]; PRDX3 (BioGRID) [PMID 27248496]; PREB (BioGRID) [PMID 30804502]; PRICKLE4 (BIND) [PMID 15688035].
H4C12 interacts with PRKAB2 (IntAct) [PMID 24625528]; PRKACB (BioGRID) [PMID 34244791]; PRKAR2A (BioGRID) [PMID 27248496]; PRKCA (IntAct) [PMID 32814053]; PRKCB (IntAct/BioGRID) [PMID 31980649]; PRKDC (IntAct/BioGRID) [PMID 24463511, 24502978, 27248496, 30804502]; PRKN (BioGRID) [PMID 24244333, 32929329, 35256949, 35509820]; PRMT1 (IntAct/DIP/BioGRID) [PMID 11387442, 12704081, 15911693, 17043108, 17264152, 17426288 and 5 more]; PRMT3 (BioGRID) [PMID 22863883]; PRMT5 (IntAct/DIP/BioGRID) [PMID 14559996, 15485929, 15670829, 18404153, 20951943, 23071334 and 4 more]; PRMT6 (BioGRID) [PMID 18079182, 23349634]; PRMT7 (BioGRID) [PMID 17048991]; PRMT8 (BioGRID) [PMID 16051612, 17925405]; PRP4K (BioGRID) [PMID 27248496, 30804502]; PRPF19 (BioGRID) [PMID 30804502]; PRPF3 (BioGRID) [PMID 27248496, 30804502]; PRPF31 (BioGRID) [PMID 27248496, 30804502]; PRPF38A (BioGRID) [PMID 30804502]; PRPF4 (BioGRID) [PMID 30804502]; PRPF40A (BioGRID) [PMID 30804502]; PRPF6 (BioGRID) [PMID 27248496, 30804502]; PRPF8 (BioGRID) [PMID 28515276, 30804502]; PRR12 (BioGRID) [PMID 30804502]; PRSS21 (BioGRID) [PMID 30804502]; PSCA (BIND) [PMID 15765097].
H4C12 interacts with PSIP1 (BioGRID) [PMID 30804502]; PSME4 (IntAct/BioGRID) [PMID 23706739, 32447347]; PSMG1 (BIND) [PMID 15345777]; PTBP1 (BioGRID) [PMID 30804502]; PTCD3 (BioGRID) [PMID 35831314]; PTPN13 (BIND) [PMID 15616580]; PTPN6 (BioGRID) [PMID 35938192]; PTPRF (IntAct/BioGRID) [PMID 30021884]; PTPRG (BIND) [PMID 15688037]; PTRH2 (BioGRID) [PMID 30804502]; PURA (BioGRID) [PMID 27248496]; PURB (BioGRID) [PMID 27248496]; PVT1 (BIND) [PMID 15765097]; PWP2 (IntAct) [PMID 24502978]; PWWP2A (BioGRID) [PMID 30804502]; PXK (BIND) [PMID 15688037]; PXN (BIND) [PMID 15163412]; PYHIN1 (IntAct/BioGRID) [PMID 25665578]; QARS1 (BioGRID) [PMID 27248496]; QSER1 (BioGRID) [PMID 30804502]; RAB1A (IntAct) [PMID 24502978]; RAB3B (BioGRID) [PMID 34079125]; RABL3 (BioGRID) [PMID 30804502]; RACGAP1 (BioGRID) [PMID 27248496, 30804502]; RACK1 (BioGRID) [PMID 20410295].
H4C12 interacts with RAD18 (BioGRID) [PMID 30804502, 31076518]; RAD21 (BioGRID) [PMID 22145905, 27248496, 30804502]; RAD23A (BioGRID) [PMID 32209475]; RAD23B (BioGRID) [PMID 27248496, 30804502]; RAD50 (BioGRID) [PMID 30804502]; RAD51B (BIND/IntAct) [PMID 14595808]; RAE1 (BioGRID) [PMID 30804502]; RAG1 (BioGRID) [PMID 20122409]; RAI1 (BioGRID) [PMID 27248496, 30804502]; RALBP1 (IntAct/BioGRID) [PMID 31980649]; RALY (IntAct/BioGRID) [PMID 24502978, 30804502]; RALYL (IntAct) [PMID 24502978]; RAN (IntAct/BioGRID) [PMID 30021884, 30804502]; RANBP2 (BioGRID) [PMID 27248496, 30804502]; RANGAP1 (BioGRID) [PMID 27248496, 30804502]; RAPGEF2 (BioGRID) [PMID 25332235]; RARA (BioGRID) [PMID 16107701, 20080577, 29104064, 30804502, 34079125, 35831314]; RARB (BIND) [PMID 15688037]; RASAL1 (BIND) [PMID 15616580]; RAVER1 (BioGRID) [PMID 30804502]; RB1 (IntAct/BioGRID) [PMID 19249677]; RBBP4 (BIND/IntAct/BioGRID) [PMID 8858152, 9427644, 12628926, 19862764, 23178455, 24920672 and 7 more]; RBBP5 (BioGRID) [PMID 27248496, 30804502]; RBBP6 (BioGRID) [PMID 30804502]; RBBP7 (IntAct/DIP/BioGRID) [PMID 9427644, 18571423, 19862764, 20953179, 28514442, 29104064 and 2 more].
H4C12 interacts with RBBP8 (BioGRID) [PMID 31636387]; RBFOX2 (BioGRID) [PMID 30804502]; RBM10 (BioGRID) [PMID 27248496, 30804502]; RBM14 (BioGRID) [PMID 30804502]; RBM15 (BioGRID) [PMID 30804502]; RBM15B (BioGRID) [PMID 30804502]; RBM17 (BioGRID) [PMID 30804502]; RBM22 (BioGRID) [PMID 30804502]; RBM25 (BioGRID) [PMID 30804502]; RBM27 (BioGRID) [PMID 30804502]; RBM28 (BioGRID) [PMID 30804502]; RBM3 (BioGRID) [PMID 30804502]; RBM39 (BioGRID) [PMID 28302793, 30804502]; RBM4 (BioGRID) [PMID 30804502]; RBM42 (BioGRID) [PMID 30804502]; RBM45 (IntAct/BioGRID) [PMID 26979993]; RBM5 (BioGRID) [PMID 30804502]; RBM7 (BioGRID) [PMID 30804502]; RBM8A (BioGRID) [PMID 30804502]; RBMS3 (BIND) [PMID 15688037]; RBMX (BioGRID) [PMID 30804502]; RBMX2 (BioGRID) [PMID 30804502]; RBPJ (BioGRID) [PMID 30804502]; RBSN (BIND) [PMID 15688037]; RBX1 (BioGRID) [PMID 22863883, 30349055, 30804502].
H4C12 interacts with RC3H1 (BioGRID) [PMID 30209976]; RC3H2 (BioGRID) [PMID 30209976]; RCC1 (IntAct/BioGRID) [PMID 20347844, 30021884, 30804502]; RCC2 (BioGRID) [PMID 30804502]; RCHY1 (BioGRID) [PMID 34091597]; RCOR1 (BioGRID) [PMID 30804502]; RCOR3 (BioGRID) [PMID 30804502]; RECQL4 (BioGRID) [PMID 29229926]; RECQL5 (BioGRID) [PMID 30804502]; REEP4 (BioGRID) [PMID 30804502]; REEP5 (BioGRID) [PMID 34079125]; REST (BioGRID) [PMID 27976729, 30804502]; RFC1 (BIND/BioGRID) [PMID 15616580, 27248496, 30804502]; RFC2 (BioGRID) [PMID 27248496, 30804502]; RFC3 (BioGRID) [PMID 27248496, 30804502]; RFC4 (BioGRID) [PMID 27248496, 30804502]; RFC5 (BioGRID) [PMID 27248496, 30804502]; RFWD3 (BioGRID) [PMID 30804502]; RFX5 (BioGRID) [PMID 30804502]; RFX7 (BioGRID) [PMID 30804502]; RFXANK (BioGRID) [PMID 30804502]; RFXAP (BioGRID) [PMID 30804502]; RGPD3 (BioGRID) [PMID 30804502]; RIC1 (IntAct) [PMID 24502978]; RIF1 (BioGRID) [PMID 27248496, 30804502].